# OUMS27

Organism: Homo sapiens
Source: Harmonizome dataset CCLE Cell Line Gene Mutation Profiles
Set type: cell line
Association: gene-cell line associations by mutation of gene in cell line
Measurement: gene mutation by hybrid capture sequencing

cell line derived from bone (Cancer Cell Line Encyclopedia)

Genes (66):
ASPH PDK4 DYRK1A EPHA4 TLK1 LATS2 CYP24A1 NR1H2 MET PLEKHA5 RBPJ STK31 MAML3 PAX3 MAP3K14 NCAM1 CDK12 AURKC FGFR4 FOXP1 ALPK1 NUMA1 TRPS1 MYLK GRIA3
ILK CCNG1 PRKDC FLI1 ROBO2 NCOA3 VEGFC FMN2 ITPR2 CBFA2T3 CASP1 ARID1A NEK3 RPS6KA3 NYNRIN MAP3K1 FN1 MAP2K1 PIK3C2A WNK3 KAT6B CNTN6 TGFB2 PRKCA PIK3C2G
PDE4DIP RECQL4 HNF1A AAK1 TTN TP63 MAF CEP43 ETV1 CLTCL1 PGGT1B ADAM28 BTG1 CXCL12 HIPK2 ZMYND10
